Organism: Homo sapiens
Source: Harmonizome dataset COMPARTMENTS Curated Protein Localization Evidence Scores
Set type: cellular component
Association: protein-cellular component associations by integrating evidence from manual literature curation
Measurement: association by literature curation

Genes (1050):
ITGA8 ITGA1 ITGA2 ITGA3 ITGA4 ITGA5 ITGA6 ITGAV IGF2R PRKAR2A DAG1 GJC2 GJC1 RPL12 SORBS3 EPB41L2 EPB41L5 ADAM10 G3BP1 GJB6 CDC42EP1 CYFIP1 CLMP FBF1 ACTN1
ACTN4 EZR GDI2 CALR CDH24 FLRT2 FAT2 FAT1 SDCCAG8 KRIT1 SCRIB FERMT2 RPL7A NRP1 KIFC3 SYNPO2 YWHAQ YWHAB YWHAG YWHAE DOCK7 PPIB PPIA EPHA2 NECTIN1
ZFYVE21 SLC4A2 ITGB1 ITGB3 ITGB5 ITGB4 AHI1 ITGA11 CXADR EPCAM TGFB1I1 DST SCARF2 RPL37A PCDH12 PVR COL17A1 DSC2 DSC3 DSC1 MAPK3 MAPK1 NEDD9 DAB2 RPS29
PROCR PARD3 ARPC5L CDH13 NPHS2 BAIAP2L2 HNRNPK CD59 CD99L2 HSPG2 KRAS ADAM9 RPL8 RPL9 RPL6 RPL4 RPL5 RPL3 RPL7 JAK1 MCAM AMOTL1 HSPA1B HSPA1A CXCR4
LAYN AQP7 AQP3 ACTC1 FHL2 FHL3 FHL1 SYNE1 SYNE2 FLNA RPGRIP1L CTNNA1 CTNNA3 SYNM PLAU B2M PNN APC CLIC4 ASAP3 ARHGAP22 ARHGAP21 ARHGAP24 GNA12 GNA13
RAP1B RND1 RND3 MARCKS TRIP6 CAV1 SIGMAR1 MPZL1 NHERF2 B4GALT1 HSPB1 CSPG4 AJAP1 PRUNE1 PDGFRB PEAK1 TWF1 FZD1 FZD2 RPS18P12 LPXN MME LIMS2 LIMS1 ARHGEF2
CDH2 KAZN ACTB JAML PPFIBP1 JUP CTNND1 CLCA2 NHS ATP6V0C CD81 KIRREL1 CGN FER FES DLG1 SVIL RRAS2 NCKAP1 FRMPD2 TGM2 RALA CASK ANXA1 ANXA5
ANXA6 HEPACAM PGM5 PPP1R12A PXN THY1 TNS2 MMP14 PFN1 HYOU1 RIGI GNB2 PARD3B SYMPK FLNB FLNC LPP JAM3 ICAM1 NUMB GIT1 GIT2 RHOB RHOA RHOG
CTTN ENG FLT1 TLN2 TLN1 STRN RPL31 FOCAD FLOT1 FLOT2 HACD3 P4HB TENM2 EVPL EFNB2 MPP7 PALS1 MAP2K2 MAP2K1 RAC2 RAC1 VCL CAP1 HSP90B1 CAMSAP3
LIMD1 PTK2 PTK7 PARD6B PARD6A FBLIM1 MISP ACTR3 ACTR2 S100A7 STX3 RPS3A KIF23 FERMT1 PKN2 RAB21 TNS3 TNS1 TNS4 ALCAM TPM4 TGFBR1 TJP2 TJP3 TJP1
CD151 RPL38 RPL30 BSG PATJ SDCBP CAT FBLN7 LIM2 SNTB2 SNTB1 CORO1B CORO1C YWHAZ SNAP23 CTNNB1 HMGA1 CNN1 CNN3 CNN2 RPL13A TNC MSN CDC42 RPLP2
RPLP1 RPLP0 DDR2 DSG2 TES LMO7 AFAP1 GJB1 GJB3 GJB2 GJB5 GJB4 TIAM1 NHERF4 LASP1 SCARB2 RRAS NIBAN2 SPRY4 LIMA1 PDLIM1 PKP4 PKP3 PKP2 PKP1
PLXDC1 RAB10 RAB13 NECTIN2 EHD3 PDIA3 CRB3 POPDC1 ARPC1A DIXDC1 ADGRE5 NPM1 AKAP12 EGFR AJUBA ARHGEF7 CDH1 CDH5 NEXN ENAH YES1 ECT2 PLEC CSRP1 CSRP2
CD99 CD9 DNM2 CFL1 GJA1 GJA3 GJA4 GJA5 GJA8 NDRG1 PLAUR NCSTN AHNAK CLTC MPRIP AFDN RPS13 RPS11 RPS10 RPS17 RPS16 RPS15 RPS14 RPS19 RPS18
PTPRU PTPRM PTPRK PTPRJ CLDN9 CLDN1 CLDN4 CLDN5 CLDN7 PANX2 PANX3 RDX ERBIN VIM DSG1 CLDN8 NPHP1 NPHP4 ARF1 ARF6 CD44 CD46 PAK4 PAK1 GRB7
TEK PRKCZ RPL18 RPL19 ILK PLEKHA7 L1CAM MIP SLC9A1 FAP PCBP2 GJD3 GJD2 CDSN CLDN20 GSN PABPC1 DLC1 PPP1CB PPP1CC ZYX ARPC3 ARPC2 ARPC5 LAP3
ARHGAP17 PACSIN2 PALLD MPDZ PDPK1 PTK2B IQGAP1 LAMTOR3 MRC2 TBC1D2 AMOT TRIOBP MAGI2 OCLN TSPAN4 TSPAN9 PDCD6IP HSPA5 HSPA9 HSPA8 RPS4X VASP RPS7 RPS5 RPS3
RPS2 RPS9 RPS8 RPL27 RPL23 RPL22 ANO7 ADD1 STX16 DPP4 PIP5K1C PIP5K1A UBN1 CAPN5 CAPN2 CAPN1 CLDN12 CLDN11 CLDN16 CLDN17 CLDN14 CLDN15 CLDN18 CLDN19 NFASC
PARVB PARVA PI4KA RPL10A SORBS1 MAP1S EPB41L3 PPP1R13L XRCC4 KCNA5 GPR142 ACTN2 RAPGEF2 LDLRAD3 CFAP418 IFI30 STRAP BASP1 COPS4 OBSL1 P2RX4 P2RX6 DSP LIN7C NRIP1
MYADM HCK C2CD4B DDI2 RFC1 KDF1 NPHS1 TADA1 CD53 HPN MRPS18B NUP214 CNKSR1 CTNNA2 NMT1 ARHGAP28 GTF2F1 RAP1A LIG4 ASH1L TBCD FGF13 SMAGP BCAS2 GTF2A2
STAG1 IQSEC1 WNK4 MARVELD3 MARVELD2 SDC1 STEAP1 GID8 MYO1E LMLN KIF22 EVL SLC3A2 PCDH1 PLPP3 SENP1 TRPV4 ARHGEF18 ZNF185 SCN5A CCDC85C SIRT2 NEU1 LUC7L3 AIF1L
PDZD2 NRAP MICALL2 EBAG9 PNMA1 PDLIM7 PDLIM2 TNK1 PPFIA1 OSBP HOMER2 VANGL2 MTDH BCAR1 PLEKHG5 CDK5RAP2 SLX4 PTPRC FAAP20 REXO2 CLDN2 CLDN6 HOXC5 BRSK1 PODXL
COP1 ADGRB1 CLDN22 SMC5 CDC42BPA CDC42BPB KDR AATF MAGI1 KDM4B HIKESHI SHROOM3 SHROOM2 F11R MYH6 MYH7 CADM1 CLDN10 MDC1 CADPS2 CPEB1 PHACTR1 DLGAP2 DLGAP3 DLGAP1
PTPN12 TMEM163 SLC17A5 SLC17A6 SLC17A7 SYT9 SYT1 SYT2 SYT3 SYT4 SYT5 SYT6 SYT7 SYP MAP1B ANKS1B ADAM15 SHANK3 SHANK2 SHANK1 GRID2IP SAMD4A GABBR1 NLGN2 NLGN3
ARHGAP44 ABI1 CYFIP2 CPLX2 SRCIN1 ADGRL1 FAIM2 SIPA1L1 KLHL17 KCTD12 KCTD16 TRIM9 YBX3 NLGN4Y NLGN4X SCN1B EMB FERMT3 XIRP2 NLGN1 YWHAH LRRC4 WNK3 LRRC7 GRIA4
RUSC1 GLRB EPHA4 SLC17A8 IGSF9 IGSF5 SVOP CHRNA4 CHRNA5 CHRNA6 CHRNA7 CHRNA1 CHRNA2 CHRNA3 CHRNA9 COPS5 FBXO45 DENND1A SHARPIN GRIN3A GRIN3B LIN7A LIN7B SYNPO RASGRP2
SHISA9 APBB1IP RABAC1 WDR1 GABRR1 GABRR2 GABRR3 SARM1 BCL2L1 ITSN1 AFAP1L1 CTBP2 ATAD1 RPS6KB1 FBP2 TMEM204 SLC6A17 CAMK2A RIMS4 RIMS1 RIMS3 CDHR2 NOX1 GCOM1 CLDN25
SNTA1 HCRT SV2C SV2B ZNRF1 ZNRF2 POF1B SYN2 SYN3 SYN1 GABRB1 GABRB3 STON2 RGS14 GRIN1 DMD PSD ATAT1 ARHGAP26 TAMALIN FRRS1L LRRC4C LRRC4B DACT1 SPTBN4
CABP1 HTR2B ESAM CASS4 DOC2A GABRQ GABRP GABRE GABRD GRIA3 CHRFAM7A ARFGEF2 AGRN PICK1 TULP1 DISC1 GPER1 DLG2 CHRM5 CHRM4 CHRM3 CHRM2 CHRM1 CTNND2 LCP1
VWC2 SLC8A1 PPL BIN2 PRIMA1 TJAP1 DLG4 GABRG3 GABRG2 GABRG1 GRIK1 GRIK2 GRIK3 GRIK4 GRIK5 GLRA1 GRIP1 KCTD8 CAMK2N1 DTNBP1 VWC2L JAM2 CACNG8 SSPN IQSEC3
IQSEC2 OPHN1 PSD2 PSD4 RHOU NCS1 TRAF4 GRM2 ANK2 ANK3 SH3GL1 GAD2 GOPC CHRNA10 ZC4H2 RPH3A CHRNB1 CHRNB3 CHRNB2 CHRNB4 MINK1 SYNGR1 GAP43 NRXN1 SYNDIG1
CPLX3 CPLX4 DNAJA3 UTRN GRIN2B GRIN2C GRIN2A GRIN2D DBNL ERC2 CDK16 COLQ PARD6G LGI1 LGI3 DTNA CRIPT SYNGR3 GLRA3 GLRA2 GLRA4 TOR1A PERP FSCN1 PCDH8
SNPH BSN EPS8 RAPSN TRPV1 FMN1 VAMP1 VAMP3 VAMP2 VAMP5 VAMP7 FBXO8 WASF1 FLII SPECC1L SNAP25 SNAP29 ATN1 ATP1B1 GABRA5 GABRA4 GABRA6 GABRA1 GABRA3 GABRA2
GRIA2 GRIA1 MUSK SLC30A3 OLFM3 OLFM2 OLFM1 NSMF ARHGAP31 ARHGAP32 PJA2 DSG3 KCNJ4 UNC13A CACNG5 CPT1C AMTN MFF RIMBP2 UNC13B UNC13C CNTNAP4 GABBR2 PDLIM5 TNK2
PSD3 GAK NECTIN4 WTIP HOMER1 HOMER3 PPP1R9A PPP1R9B VEZT ADA LRRTM4 LRRTM1 LRRTM3 LRRTM2 CHRNG CHRND CHRNE NETO1 SEPTIN3 MPST EGFLAM DNM1L CADPS SRPX2 AKAP6
PCLO NRN1 TANC1 ICA1 GABRB2 LRFN3 LRFN2 LRFN1 ACHE RAB11B CLDN3 PANX1 SH3PXD2B SH3PXD2A CBLN4 CBLN3 CBLN1 AMPH FARP1 STXBP5 HAP1 CDK5 PI4K2A DMXL2 CGNL1
SNCA PRRT1 PRRT2 LZTS1 DNMBP PRR7 CLSTN1 CLDN24 SEPTIN11 STARD8 PACSIN1 SHC4 SRGAP3 SRGAP2 SYT12 SYT10 SYT11 GPHN PARVG HTR3A MAGI3 SCAMP5 DOK7 RANGRF SYNPR
SNAPIN TPRG1L NEURL1 ATCAY GRID1 GRID2 GSG1L CNIH3 CNIH2 STX1A SEMA4C SCN4B CADM2 CADM3 OTOF ARC ITGA7 ITGAL ITGA2B SGSM3 GJC3 SH3KBP1 ZNF384 SSX2IP CYTH1
SCN1A VAV1 CARMIL2 XIRP1 NECTIN3 ABCB4 CALB2 CAMK2D PRKD1 AMOTL2 NOX4 HEG1 AQP4 SV2A APP PKD2 FNDC1 KRT8 SKAP1 DES FRS2 JCAD FZD4 FZD5 ARHGEF6
DLG3 DLG5 STARD10 KCNJ11 MLC1 LCP2 LIMK1 PIK3R1 CIB2 PTPN6 CAPZB TGM1 CD3E DEF6 WAS LCK SDC4 SGCA NCK1 THEMIS MYLK GJB7 ZAP70 PIKFYVE DBN1
RHO STX2 PCDH9 OXTR CORO1A DSG4 KCNJ2 TEC GJA10 NF2 TRPC6 AKT1 ANKRD23 PLCG1 SCN2A CDH3 SLC5A1 KIRREL2 CD2 ABCC2 GJA9 FRMD6 ITK KIT HMCN1
GRB2 CDK4 PRKCH PRKCD PRKCG MTSS1 GJD4 ABCB11 IQGAP3 COL13A1 FRMD4A CCND1 LAMA1 CSK TMEM47 SMPX NEURL2 SLC2A1 ADD3 MYH2 MYH1 MYH9 LAT SPTAN1 CD2AP

Gene list: cell junction
A cellular component that forms a specialized region of connection between two cells or between a cell and the extracellular matrix. At a cell junction, anchoring proteins extend through the plasma membrane to link cytoskeletal proteins in one cell to cytoskeletal proteins in neighboring cells or to proteins in the extracellular matrix. (Gene Ontology, GO_0030054)
